Synechococcus sp. WH 7803: curated Gene Ontology annotations
Source: UniProt-GOA
Evidence codes: ISS sequence or structural similarity

carboxysome (cellular component, GO:0031470)
- csoS1 (Carboxysome shell protein CsoS1): located in, ISS
